Curated gene-disease associations, DisGeNET
Organism: Homo sapiens
Each line gives the genes, then the name.

D2HGDH, IDH2 -> D-2-HYDROXYGLUTARIC ACIDURIA 1
IDH2 -> D-2-HYDROXYGLUTARIC ACIDURIA 2
GLYCTK -> D-Glyceric aciduria
GLYCTK -> D-glycericacidemia
AP1S2 -> DANDY-WALKER MALFORMATION WITH MENTAL RETARDATION, BASAL GANGLIA DISEASE, AND SEIZURES
SLITRK6 -> DEAFNESS AND MYOPIA
TRMU, TRNS1 -> DEAFNESS, AMINOGLYCOSIDE-INDUCED
DIAPH1, GSDME, MYO1C -> DEAFNESS, AUTOSOMAL DOMINANT 1 (disorder)
MYH9 -> DEAFNESS, AUTOSOMAL DOMINANT 17
MYO6 -> DEAFNESS, AUTOSOMAL DOMINANT 22, WITH HYPERTROPHIC CARDIOMYOPATHY
SIX1 -> DEAFNESS, AUTOSOMAL DOMINANT 23
SLC17A8 -> DEAFNESS, AUTOSOMAL DOMINANT 25 (disorder)
REST -> DEAFNESS, AUTOSOMAL DOMINANT 27
NLRP3 -> DEAFNESS, AUTOSOMAL DOMINANT 34, WITH OR WITHOUT INFLAMMATION
GJB2 -> DEAFNESS, AUTOSOMAL DOMINANT 3A (disorder)
CRYM -> DEAFNESS, AUTOSOMAL DOMINANT 40
P2RX2 -> DEAFNESS, AUTOSOMAL DOMINANT 41 (disorder)
CEACAM16 -> DEAFNESS, AUTOSOMAL DOMINANT 4B
GSDME -> DEAFNESS, AUTOSOMAL DOMINANT 5 (disorder)
MIR96 -> DEAFNESS, AUTOSOMAL DOMINANT 50
TNC -> DEAFNESS, AUTOSOMAL DOMINANT 56
WFS1 -> DEAFNESS, AUTOSOMAL DOMINANT 6
DIABLO -> DEAFNESS, AUTOSOMAL DOMINANT 64
TBC1D24 -> DEAFNESS, AUTOSOMAL DOMINANT 65
CD164 -> DEAFNESS, AUTOSOMAL DOMINANT 66
OSBPL2 -> DEAFNESS, AUTOSOMAL DOMINANT 67
HOMER2 -> DEAFNESS, AUTOSOMAL DOMINANT 68
KITLG -> DEAFNESS, AUTOSOMAL DOMINANT 69
MCM2 -> DEAFNESS, AUTOSOMAL DOMINANT 70
DMXL2 -> DEAFNESS, AUTOSOMAL DOMINANT 71
SLC44A4 -> DEAFNESS, AUTOSOMAL DOMINANT 72
PDE1C -> DEAFNESS, AUTOSOMAL DOMINANT 74
GJB3 -> DEAFNESS, AUTOSOMAL DOMINANT, WITH PERIPHERAL NEUROPATHY
GRXCR2 -> DEAFNESS, AUTOSOMAL RECESSIVE 101
EPS8 -> DEAFNESS, AUTOSOMAL RECESSIVE 102
CLIC5 -> DEAFNESS, AUTOSOMAL RECESSIVE 103
RIPOR2 -> DEAFNESS, AUTOSOMAL RECESSIVE 104
EPS8L2 -> DEAFNESS, AUTOSOMAL RECESSIVE 106
WBP2 -> DEAFNESS, AUTOSOMAL RECESSIVE 107
ROR1 -> DEAFNESS, AUTOSOMAL RECESSIVE 108
